peptide pheromone maturation
Candidozyma auris, Gene Ontology annotations

The generation of a mature, active peptide pheromone via processes unique to its processing and modification. An example of this process is found in Saccharomyces cerevisiae.

Identifier: GO:0007323
Synonyms: pheromone processing
Parent terms: is a protein maturation
Aspect: biological process
Evidence codes: IEA electronic annotation

Genes annotated directly (1):
- B9J08_004589: acts upstream of or within, IEA
